Set: alopecia
Species: Homo sapiens
Database: Harmonizome dataset HPO Gene-Disease Associations
Description: A hypotrichosis that is characterized by a loss of hair from the head or body. (Human Disease Ontology, DOID_987)
Link: http://compbio.charite.de/hpoweb/showterm?id=HP:0001596
Set type: phenotype
Association: gene-phenotype associations by mapping disease genes to disease phenotypes
Measurement: association by data aggregation

Genes (124):
- ABCA12 (ATP binding cassette subfamily A member 12)
- ABHD5 (abhydrolase domain containing 5, lysophosphatidic acid acyltransferase)
- ACVR1 (activin A receptor type 1)
- ADA (adenosine deaminase)
- AIRE (autoimmune regulator)
- ALMS1 (ALMS1 centrosome and basal body associated protein)
- ALOX12B (arachidonate 12-lipoxygenase, 12R type)
- ALOXE3 (arachidonate epidermal lipoxygenase 3)
- ALX4 (ALX homeobox 4)
- ANTXR1 (ANTXR cell adhesion molecule 1)
- APCDD1 (APC down-regulated 1)
- ARHGAP31 (Rho GTPase activating protein 31)
- ATP6V0A2 (ATPase H+ transporting V0 subunit a2)
- ATR (ATR checkpoint kinase)
- B3GALT6 (beta-1,3-galactosyltransferase 6)
- B4GALT7 (beta-1,4-galactosyltransferase 7)
- BCS1L (BCS1 ubiquinol-cytochrome c reductase complex chaperone)
- BTD (biotinidase)
- BTK (Bruton tyrosine kinase)
- CASR (calcium sensing receptor)
- CERS3 (ceramide synthase 3)
- CHD7 (chromodomain helicase DNA binding protein 7)
- CLDN1 (claudin 1)
- COL3A1 (collagen type III alpha 1 chain)
- COL7A1 (collagen type VII alpha 1 chain)
- CTC1 (CST telomere replication complex component 1)
- DCAF17 (DDB1 and CUL4 associated factor 17)
- DCLRE1C (DNA cross-link repair 1C)
- DKC1 (dyskerin pseudouridine synthase 1)
- DOCK6 (dedicator of cytokinesis 6)
- DSG4 (desmoglein 4)
- DSP (desmoplakin)
- EBP (EBP cholestenol delta-isomerase)
- ECM1 (extracellular matrix protein 1)
- EDAR (ectodysplasin A receptor)
- EDARADD (EDAR associated via death domain)
- EOGT (EGF domain specific O-linked N-acetylglucosamine transferase)
- EPS8L3 (EPS8 signaling adaptor L3)
- FAM111B (FAM111 trypsin like peptidase B)
- FOXN1 (forkhead box N1)
- GJB2 (gap junction protein beta 2)
- GJB3 (gap junction protein beta 3)
- GJB4 (gap junction protein beta 4)
- GJB6 (gap junction protein beta 6)
- GNA11 (G protein subunit alpha 11)
- HFE (homeostatic iron regulator)
- HLA-DRA (major histocompatibility complex, class II, DR alpha)
- HLCS (holocarboxylase synthetase)
- HR (HR lysine demethylase and nuclear receptor corepressor)
- HRAS (HRas proto-oncogene, GTPase)
- HTRA1 (HtrA serine peptidase 1)
- IKBKG (inhibitor of nuclear factor kappa B kinase regulatory subunit gamma)
- IL2RG (interleukin 2 receptor subunit gamma)
- IL7R (interleukin 7 receptor)
- JUP (junction plakoglobin)
- KDM5C (lysine demethylase 5C)
- KRAS (KRas proto-oncogene, GTPase)
- KRT14 (keratin 14)
- KRT16 (keratin 16)
- KRT17 (keratin 17)
- KRT6A (keratin 6A)
- KRT6B (keratin 6B)
- KRT81 (keratin 81)
- KRT83 (keratin 83)
- KRT85 (keratin 85)
- KRT86 (keratin 86)
- LAMA3 (laminin subunit alpha 3)
- LAMB3 (laminin subunit beta 3)
- LAMC2 (laminin subunit gamma 2)
- LIG4 (DNA ligase 4)
- LIPH (lipase H)
- LMNA (lamin A/C)
- LPAR6 (lysophosphatidic acid receptor 6)
- MBTPS2 (membrane bound transcription factor peptidase, site 2)
- MCCC2 (methylcrotonyl-CoA carboxylase subunit 2)
- MGP (matrix Gla protein)
- MMP1 (matrix metallopeptidase 1)
- NECTIN1 (nectin cell adhesion molecule 1)
- NF1 (neurofibromin 1)
- NFKB2 (nuclear factor kappa B subunit 2)
- NHP2 (NHP2 ribonucleoprotein)
- NIPAL4 (NIPA like domain containing 4)
- NOP10 (NOP10 ribonucleoprotein)
- NOTCH1 (notch receptor 1)
- NSDHL (NAD(P) dependent 3-beta-hydroxysteroid dehydrogenase NSDHL)
- OFD1 (OFD1 centriole and centriolar satellite protein)
- PEX7 (peroxisomal biogenesis factor 7)
- PKP1 (plakophilin 1)
- PLEC (plectin)
- PNPLA1 (patatin like domain 1, omega-hydroxyceramide transacylase)
- PORCN (porcupine O-acyltransferase)
- PRKACA (protein kinase cAMP-activated catalytic subunit alpha)
- PTPN22 (protein tyrosine phosphatase non-receptor type 22)
- RAG1 (recombination activating 1)
- RAG2 (recombination activating 2)
- RBM28 (RNA binding motif protein 28)
- RBPJ (recombination signal binding protein for immunoglobulin kappa J region)
- RECQL4 (RecQ like helicase 4)
- RIPK4 (receptor interacting serine/threonine kinase 4)
- RMRP (RNA component of mitochondrial RNA processing endoribonuclease)
- ROR2 (ROR family WNT receptor 2)
- RPL21 (ribosomal protein L21)
- RTEL1 (regulator of telomere elongation helicase 1)
- SAT1 (spermidine/spermine N1-acetyltransferase 1)
- SLC39A4 (solute carrier family 39 member 4)
- SLITRK1 (SLIT and NTRK like family member 1)
- SNRPE (small nuclear ribonucleoprotein polypeptide E)
- SOX18 (SRY-box transcription factor 18)
- TERC (telomerase RNA component)
- TERT (telomerase reverse transcriptase)
- TGM1 (transglutaminase 1)
- TINF2 (TERF1 interacting nuclear factor 2)
- TNFRSF1A (TNF receptor superfamily member 1A)
- TP63 (tumor protein p63)
- TRPV3 (transient receptor potential cation channel subfamily V member 3)
- UBR1 (ubiquitin protein ligase E3 component n-recognin 1)
- UROD (uroporphyrinogen decarboxylase)
- UROS (uroporphyrinogen III synthase)
- USB1 (U6 snRNA biogenesis phosphodiesterase 1)
- VDR (vitamin D receptor)
- WNT10A (Wnt family member 10A)
- WNT5A (Wnt family member 5A)
- WRAP53 (WD repeat containing antisense to TP53)
- ZMPSTE24 (zinc metallopeptidase STE24)
